Gene set: Hereditary X-Linked Recessive Spastic Paraplegia
Species: Homo sapiens
Database: Enrichr library DisGeNET
Set type: genes associated with a disease
Resource: https://www.disgenet.org

Genes (9):
CYP7B1 PDXP PLP1 PNPLA6 PQBP1 PRDX5 PTHLH RNF6 TECPR2
